# prochlorperazine

Organism: Homo sapiens
Source: DSigDB
Evidence: text mining of abstracts

Genes named with it (2):
- DHX8 (DEAH-box helicase 8): PMID 24177346, 20881066, 24992721, 25084453, 22487127
- BPPV (vestibulopathy, familial): PMID 21609911, 23232168, 23675366, 24817192, 24000301
